Organism: Homo sapiens
Source: Enrichr library CellMarker 2024
Set type: marker genes of a cell type
Resource: http://bio-bigdata.hrbmu.edu.cn/CellMarker/

Genes (17):
- HMGB3 (high mobility group box 3)
- PGR (progesterone receptor)
- IRX2 (iroquois homeobox 2)
- RGS4 (regulator of G protein signaling 4)
- SMARCA1 (SNF2 related chromatin remodeling ATPase 1)
- RFX6 (regulatory factor X6)
- GBA1 (glucosylceramidase beta 1)
- LDB2 (LIM domain binding 2)
- UBA2 (ubiquitin like modifier activating enzyme 2)
- PAX6 (paired box 6)
- FEV (FEV transcription factor, ETS family member)
- TM4SF4 (transmembrane 4 L six family member 4)
- LOXL4 (lysyl oxidase like 4)
- PTGER3 (prostaglandin E receptor 3)
- MAFB (MAF bZIP transcription factor B)
- PLCE1 (phospholipase C epsilon 1)
- GCG (glucagon)

Gene list: Alpha Cell Pancreas Human
